# Metabolism: glutathione

Organism: Caenorhabditis elegans
Source: WormCat

Genes (20):
- C53D5.5 (Gamma-glutamyltranspeptidase 1)
- gpx-2 (Glutathione peroxidase;Glutathione peroxidase 2)
- T03D8.6 (Gamma-glutamyltransferase;Gamma-glutamyltranspeptidase 1)
- ethe-1 (Metallo-beta-lactamase domain-containing protein)
- gpx-1 (Glutathione peroxidase 1)
- H14N18.4 (Gamma-glutamyltranspeptidase 1)
- Y17G7B.3 (hydroxyacylglutathione hydrolase)
- gpx-8 (pseudo)
- gpx-5 (Glutathione peroxidase)
- Y7A9A.1 (Gamma-glutamyltranspeptidase 1)
- Y97E10AR.2 (Gamma-glutamyltransferase)
- C44B7.7 (gamma-glutamylcyclotransferase)
- gclm-1 (GCS light chain)
- T19H12.6 (Gamma-glutamyltranspeptidase 1)
- gpx-4 (Glutathione peroxidase)
- F22F7.7 (Gamma-glutamylcyclotransferase;glutathione-specific gamma-glutamylcyclotransferase)
- gss-1 (Glutathione synthetase)
- gpx-3 (Glutathione peroxidase 3)
- gsr-1 (Glutathione reductase, mitochondrial)
- gbh-2 (Trimethyllysine dioxygenase, mitochondrial)
